Organism: Xenopus laevis
Source: Gene Ontology annotations
Aspect: molecular function
Evidence codes: IEA electronic annotation

Genes annotated directly (1):
- tpk1.L (thiamin pyrophosphokinase 1 L homeolog): enables, IEA

GO term: thiamine diphosphokinase activity
Catalysis of the reaction: ATP + thiamine = AMP + thiamine diphosphate.
Identifier: GO:0004788
Synonyms: thiamin diphosphokinase activity; thiamin pyrophosphokinase activity; thiamine pyrophosphokinase activity
Parent terms: is a diphosphotransferase activity
